# spermatogenic failure 13

Organism: Caenorhabditis elegans
Source: Alliance of Genome Resources disease annotations
Evidence codes: IEA electronic annotation

A spermatogenic failure that is characterized by autosomal recessive inheritance of azoospermia or oligozoospermia that has material basis in mutation in the TAF4B gene on chromosome 18q11.

Associated genes (1):
- taf-4 (Transcription initiation factor TFIID subunit 4): implicated via orthology, IEA based on TAF4B (Hsa)

Identifier: DOID:0070182
Synonyms: SPGF13; TAF4B-RELATED CONDITION
Parent terms: is a autosomal recessive disease; is a spermatogenic failure
